lin-25
Caenorhabditis elegans, WormEnrichr library Gene Interaction Hubs BioGRID 2018

Set type: interaction partners of the named gene

Genes (11):
cdc-42, egl-18, hmg-1.2, let-23, let-60, lin-45, mys-1, sdc-2, sex-1, swsn-3, trr-1
